GLI2 (GLI family zinc finger 2)
Homo sapiens, DoRothEA

Confidence scale: A (highest, curated) to E (lowest, predicted from motifs or co-expression)

Confidence A, negative mode of regulation (5):
- UGCG (UDP-glucose ceramide glucosyltransferase)
- FAS (Fas cell surface death receptor)
- LUM (lumican)
- IFNGR1 (interferon gamma receptor 1)
- EFEMP1 (EGF-like fibulin extracellular matrix protein 1)

Confidence A, positive mode of regulation (11):
FOXA2, GLI1, FGF13, CCND1, PCNA, BCL2, COL5A2, FST, FOXE1, WNT2B, PTCH1
